Organism: Drosophila melanogaster
Source: FlyEnrichr library GO Biological Process GeneRIF
Set type: genes linked to the term through PubMed papers that mention both

Genes (12):
ras, Ptp61F, wg, chic, Itpr, InR, drpr, dock, Lgr3, Ilp8, Nos, Dsor1

Gene list: regulation of insulin receptor signaling pathway (GO:0046626)
